Pneumocystis jirovecii DNA topoisomerase 2 (PJ top2)
Therapeutic Target Database, discontinued target

Gene: PJ top2
Synonyms: PJ DNA topoisomerase 2
EC number: EC 5.6.2.3
Function: Control of topological states of DNA by transient breakage and subsequent rejoining of DNA strands. Topoisomerase II makes double-strand breaks.

Drugs by highest clinical status
Discontinued in Phase 1: RG-201 (modulator)
